Set: glutamine metabolic process (GO:0006541)
Species: Drosophila melanogaster
Database: FlyEnrichr library GO Biological Process GeneRIF Predicted zscore
Set type: genes predicted for the term from their co-expression with genes already linked to it

Genes (58):
achi Atg16 bel beta-PheRS blanks cpa CtsL1 Drp1 endos Ero1L fs(1)Yb gammaCOP garz Gtpx HP6 Ipk2 Jra krimp Lasp Lfg Lkb1 mbf1 MCPH1 Moe mst
MTPAP mtsh mtSSB Myo31DF p38a Pen pes Pi4KIIalpha Prx4 Rala Rbsn-5 rho-7 Rip11 Rpn10 Rpn3 Sac1 scf sds22 senju Shc SREBP Strip Swip-1 TER94 Trap1
Trxr1 twf Txl Ube3a Uch wash yata YME1L
